Organism: Homo sapiens
Source: miEAA, miRWalk GO mature

microRNAs (16):
hsa-let-7b-5p, hsa-miR-124-3p, hsa-let-7a-5p, hsa-miR-484, hsa-miR-335-5p, hsa-miR-744-5p, hsa-miR-98-5p, hsa-miR-128-3p, hsa-miR-130b-3p, hsa-let-7b, hsa-miR-615-3p, hsa-miR-455-3p, hsa-miR-101-3p, hsa-miR-181d-5p, hsa-miR-93-5p, hsa-miR-16-5p

microRNA set: GO0043951 negative regulation of camp mediated signaling
